# regulation of telomere maintenance

Organism: Homo sapiens
Source: Harmonizome dataset GO Biological Process Annotations 2015
Set type: biological process

Any process that modulates the frequency, rate or extent of a process that affects and monitors the activity of telomeric proteins and the length of telomeric DNA. (Gene Ontology, GO_0032204)

Genes (16):
- TERF1 (telomeric repeat binding factor 1)
- PML (PML nuclear body scaffold)
- ATRX (ATRX chromatin remodeler)
- POT1 (protection of telomeres 1)
- TERF2 (telomeric repeat binding factor 2)
- ERCC4 (ERCC excision repair 4, endonuclease catalytic subunit)
- TNKS2 (tankyrase 2)
- ACD (ACD shelterin complex subunit and telomerase recruitment factor)
- PIF1 (PIF1 5'-to-3' DNA helicase)
- TERF2IP (TERF2 interacting protein)
- YLPM1 (YLP motif containing 1)
- DHX36 (DEAH-box helicase 36)
- MYC (MYC proto-oncogene, bHLH transcription factor)
- TNKS (tankyrase)
- TINF2 (TERF1 interacting nuclear factor 2)
- ERCC1 (ERCC excision repair 1, endonuclease non-catalytic subunit)

Link: http://amigo.geneontology.org/amigo/term/GO:0032204
